GO term: L-alanine transmembrane transporter activity
Species: Escherichia coli K-12
Database: Gene Ontology annotations
Description: Enables the transfer of L-alanine from one side of a membrane to the other. L-alanine is the L-enantiomer of 2-aminopropanoic acid.
Identifier: GO:0015180
Parent terms: is a L-amino acid transmembrane transporter activity; is a alanine transmembrane transporter activity
Aspect: molecular function
Evidence codes: IMP mutant phenotype

Genes annotated directly (1):
- cycA (D-serine/alanine/glycine:H(+)symporter): enables, IMP PMID:4574696
